GOBP_NEGATIVE_REGULATION_OF_VASOCONSTRICTION
Homo sapiens, MSigDB 2026.2.Hs, GO biological process

negative regulation of vasoconstriction

Exact source: GO:0045906

Members (12):
ITGA9, MTNR1B, MMP2, DOCK5, DOCK4, BMPR2, ITGB1, STUB1, ADM, ITGA4, LEP, SVEP1
